recruitment of mRNA capping enzyme to RNA polymerase II holoenzyme complex (GO:0036031)
Homo sapiens, miEAA, GO Annotations indirect mature

microRNAs (34):
- hsa-miR-202-3p
- hsa-miR-8063
- hsa-miR-107
- hsa-miR-4699-3p
- hsa-miR-3159
- hsa-miR-15b-5p
- hsa-miR-586
- hsa-miR-103a-3p
- hsa-miR-7112-3p
- hsa-miR-548az-5p
- hsa-miR-34c-3p
- hsa-miR-2467-3p
- hsa-miR-4644
- hsa-miR-7157-5p
- hsa-miR-4306
- hsa-miR-4698
- hsa-miR-101-3p
- hsa-miR-497-5p
- hsa-miR-595
- hsa-miR-548t-5p
- hsa-miR-424-5p
- hsa-miR-6838-5p
- hsa-miR-185-5p
- hsa-miR-15a-5p
- hsa-miR-4310
- hsa-miR-7151-3p
- hsa-miR-4799-5p
- hsa-miR-922
- hsa-miR-4700-3p
- hsa-let-7c-5p
- hsa-miR-195-5p
- hsa-miR-6888-5p
- hsa-miR-4257
- hsa-miR-16-5p
